Fatal liver failure in infancy
Homo sapiens, Human Phenotype Ontology gene annotations

Identifier: HP:0006583
Parent terms: is a Hepatic failure

Genes with this phenotype in their diseases (4):
- COG4 (component of oligomeric golgi complex 4): COG4-CDG (ORPHA:263501, occasional)
- MT-TT (mitochondrially encoded tRNA threonine): Lethal infantile mitochondrial myopathy (ORPHA:254857, occasional)
- NPC1 (NPC intracellular cholesterol transporter 1): Niemann-Pick disease, type C1 (OMIM:257220)
- SMPD1 (sphingomyelin phosphodiesterase 1): Infantile neurovisceral acid sphingomyelinase deficiency (ORPHA:77292, frequent)
